Compound: PD230009
Species: Homo sapiens
Database: Probes & Drugs

Targets (7):
- HSF1 (heat shock transcription factor 1): cellular pActivity 6.01
- KDM4E (lysine demethylase 4E): biochemical pActivity 5.1
- KMT2A (lysine methyltransferase 2A): biochemical pActivity 4.6
- L3MBTL1 (L3MBTL histone methyl-lysine binding protein 1): biochemical pActivity 4.5
- MAPT (microtubule associated protein tau): biochemical pActivity 4.9
- MEN1 (menin 1): biochemical pActivity 4.6
- RORC (RAR related orphan receptor C): biochemical pActivity 5.8
